Organism: Mus musculus
Source: Gene Ontology annotations
Aspect: biological process
Evidence codes: IBA biological aspect of ancestor; IDA direct assay; IEA electronic annotation; IEP expression pattern; IGI genetic interaction; IMP mutant phenotype; ISO sequence orthology; ISS sequence or structural similarity; TAS traceable author statement

Genes annotated directly (80):
- Jak3 (Janus kinase 3): involved in, IMP PMID:9498750
- Dcaf1 (DDB1 and CUL4 associated factor 1): involved in, IMP PMID:22157821
- Ncaph (non-SMC condensin I complex, subunit H): involved in, IMP PMID:23531880
- Ikzf3 (IKAROS family zinc finger 3): involved in, IMP PMID:34155405; IEA
- Tnfsf13b (tumor necrosis factor (ligand) superfamily, member 13b): acts upstream of or within, IMP PMID:17581616 | involved in, IMP PMID:18624351
- Ms4a1 (membrane-spanning 4-domains, subfamily A, member 1): involved in, IEA; ISO
- Ikzf1 (IKAROS family zinc finger 1): acts upstream of or within, IMP PMID:23071339; IMP PMID:7923373 | involved in, IEA
- Nkx2-3 (NK2 homeobox 3): acts upstream of or within, IMP PMID:12682228
- Slc25a5 (solute carrier family 25 (mitochondrial carrier, adenine nucleotide translocator), member 5): involved in, IMP PMID:25613378
- Il9r (interleukin 9 receptor): acts upstream of or within, IGI with Il9 PMID:30082831
- Ezh2 (enhancer of zeste 2 polycomb repressive complex 2 subunit): involved in, IMP PMID:23531880
- Ighe (Immunoglobulin heavy constant epsilon): involved in, IGI with Igkj5 PMID:28923960; IMP PMID:28923960
- Zbtb35 (zinc finger and BTB domain containing 35): involved in, IMP PMID:29750959
- Nfam1 (Nfat activating molecule with ITAM motif 1): involved in, IMP PMID:15143214
- Gon4l (gon-4 like): acts upstream of or within, IMP PMID:20530203
- Flt3l (FMS-like tyrosine kinase 3 ligand): involved in, IMP PMID:38701783; IEA; ISO
- Rabl3 (RAB, member RAS oncogene family-like 3): involved in, IMP PMID:32220963
- Kit (Kit proto-oncogene receptor tyrosine kinase): involved in, IBA
- Rag2 (recombination activating gene 2): acts upstream of or within, IMP (results in acquisition of features of B cell) PMID:11980719; IMP PMID:14595002 | involved in, IMP PMID:1547487; IMP PMID:1547488
- Aqp8 (aquaporin 8): involved in, IMP PMID:27256569
- Zbtb1 (zinc finger and BTB domain containing 1): acts upstream of or within, IMP (occurs in spleen; results in acquisition of features of B cell) PMID:22201126
- Nhej1 (non-homologous end joining factor 1): involved in, IEA; ISO; ISS PMID:16439204
- Adam17 (a disintegrin and metallopeptidase domain 17): involved in, IMP PMID:17371977
- Clcf1 (cardiotrophin-like cytokine factor 1): acts upstream of or within, IDA PMID:10500198
- Hmga1 (high mobility group AT-hook 1): acts upstream of or within, IDA PMID:32341372
- Cebpg (CCAAT/enhancer binding protein gamma): involved in, IEP PMID:1431100
- Adgrg3 (adhesion G protein-coupled receptor G3): involved in, IMP PMID:24113187
- Top2b (topoisomerase (DNA) II beta): involved in, IMP PMID:31409799; IEA; ISO
- Pik3r1 (phosphoinositide-3-kinase regulatory subunit 1): acts upstream of or within, IMP PMID:9988280
- Gimap1 (GTPase, IMAP family member 1): acts upstream of or within, IMP (occurs in spleen; results in acquisition of features of B cell) PMID:20194894; IMP (occurs in lymph node; results in acquisition of features of B cell) PMID:20194894
- Hdac9 (histone deacetylase 9): involved in, TAS PMID:12711221
- Igkc (immunoglobulin kappa constant): acts upstream of or within, IMP PMID:8080841
- Cr2 (complement receptor 2): involved in, ISO
- Ntrk1 (neurotrophic tyrosine kinase, receptor, type 1): acts upstream of or within, IMP (results in acquisition of features of B cell) PMID:15459109
- Fnip1 (folliculin interacting protein 1): involved in, IEA; ISO
- Cd79b (CD79B antigen): involved in, IBA
- Ptpn2 (protein tyrosine phosphatase, non-receptor type 2): involved in, IMP PMID:9271584
- Hdac5 (histone deacetylase 5): involved in, TAS PMID:12711221
- Flt3 (FMS-like tyrosine kinase 3): involved in, IMP PMID:21228325; IBA
- Rbpj (recombination signal binding protein for immunoglobulin kappa J region): acts upstream of or within, IMP PMID:11967543
- Card11 (caspase recruitment domain family, member 11): acts upstream of or within, IMP PMID:12818158
- Bcl6: acts upstream of or within, IGI with Cd40lg (results in acquisition of features of B cell) PMID:14647274
- Sp3 (trans-acting transcription factor 3): acts upstream of or within, IMP PMID:12676787
- Hhex (hematopoietically expressed homeobox): acts upstream of or within, IMP (results in acquisition of features of B cell) PMID:12522149 | involved in, IMP PMID:12522149
- Rag1 (recombination activating 1): acts upstream of or within, IDA PMID:11976687 | involved in, IMP PMID:1547488
- Pou1f1 (POU domain, class 1, transcription factor 1): acts upstream of or within, IMP (occurs in bone marrow; results in acquisition of features of B cell) PMID:9300691
- Cd79a (CD79A antigen (immunoglobulin-associated alpha)): involved in, IMP PMID:11514602; IMP PMID:12097390; IBA
- Smc4 (structural maintenance of chromosomes 4): involved in, IMP PMID:23531880
- Msh2 (mutS homolog 2): acts upstream of or within, IMP PMID:9697843
- Tpd52 (tumor protein D52): involved in, ISS; IBA; IEA
- Polm (polymerase (DNA directed), mu): acts upstream of or within, IMP PMID:15789338
- Smc2 (structural maintenance of chromosomes 2): involved in, IMP PMID:23531880
- Ptprj (protein tyrosine phosphatase receptor type J): involved in, IMP (causally upstream of B cell receptor signaling pathway) PMID:18249142
- Onecut1 (one cut domain, family member 1): acts upstream of or within, IMP (occurs in liver) PMID:12874218
- Cdh17 (cadherin 17): involved in, IMP (occurs in bone marrow; occurs in spleen; occurs in peritoneal cavity; occurs in precursor B cell) PMID:15688343
- Muc19 (mucin 19): acts upstream of or within, IMP PMID:37475871
- Bcl2: acts upstream of or within, IMP (results in acquisition of features of B cell) PMID:8170972; IMP (occurs in bone marrow) PMID:9028316
- Ighg1 (immunoglobulin heavy constant gamma 1 (G1m marker)): involved in, IGI with Igkj5 PMID:28923960; IMP PMID:28923960
- Plcg2 (phospholipase C, gamma 2): involved in, IMP PMID:10925250
- Slc39a7 (solute carrier family 39 (zinc transporter), member 7): involved in, IMP PMID:30718914; IEA; ISO
- Zbtb7a (zinc finger and BTB domain containing 7a): involved in, IMP PMID:17495164
- Tshr (thyroid stimulating hormone receptor): acts upstream of or within, IMP (occurs in bone marrow; results in acquisition of features of B cell) PMID:9300691
- Lyl1 (lymphoblastomic leukemia 1): involved in, IMP PMID:16514064
- Igkj5 (immunoglobulin kappa joining 5): involved in, IGI with Ighe PMID:28923960; IGI with Ighg1 PMID:28923960
- Bcl11a (BCL11 transcription factor A): acts upstream of or within, IMP PMID:12717432
- Tcirg1: acts upstream of or within, IMP PMID:15284856; IMP PMID:15294947; IMP PMID:16797412
- Ep300 (E1A binding protein p300): acts upstream of or within, IMP PMID:18684867
- Yy1 (YY1 transcription factor): involved in, IMP PMID:23531880
- Dclre1c (DNA cross-link repair 1C): acts upstream of or within, IMP (results in acquisition of features of B cell) PMID:12504013
- Dnajb9 (DnaJ heat shock protein family (Hsp40) member B9): involved in, IMP PMID:25222125
- Fzd9 (frizzled class receptor 9): acts upstream of or within, IMP (occurs in bone marrow) PMID:15572594
- Ahr (aryl-hydrocarbon receptor): involved in, TAS PMID:15681594
- Cd40lg (CD40 ligand): acts upstream of or within, IGI with Il4 (results in acquisition of features of B cell) PMID:14647274
- Il9 (interleukin 9): acts upstream of or within, IGI with Il9r PMID:30082831
- Ptprc (protein tyrosine phosphatase receptor type C): acts upstream of or within, IMP PMID:12902479; IMP PMID:8666928; IMP (results in acquisition of features of B cell) PMID:9254656 | involved in, IMP (occurs in small intestine) PMID:15557316; IMP (causally upstream of B cell receptor signaling pathway) PMID:18249142
- Gm11690 (predicted gene 11690): acts upstream of or within, IMP PMID:34435359
- Myb (Myb proto-oncogene, transcription factor): acts upstream of or within, IMP PMID:17927961
- Hdac7 (histone deacetylase 7): involved in, TAS PMID:12711221
- Fosl2 (fos-like antigen 2): acts upstream of or within, IMP PMID:28566276
- Gps2 (G protein pathway suppressor 2): involved in, IMP PMID:28039360

Further genes annotated to more specific terms (61):
Ighm, Enpp1, Spib, Lfng, Lgals8, Il21, Tnfaip3, Cmtm7, Dll1, Mir20a, Il6, Mir18, Adam10, Ada, Pou2af1, St3gal1, Lrrc8a, 6030468B19Rik, Prkdc, Bax, Trp53, Bak1, Cd19, Dock10, Irf2bp2,
Gpr183, Mfng, Stat3, Traf3ip2, Syvn1, Nfkbiz, Mir17, Atp11c, Ptk2b, Phf14, Irf8, Plcl2, Foxp1, Bcl3, Nfatc1, Mir92-1, Malt1, Mir19b-1, Pou2f2, Jmjd1c, Lgals1, Itfg2, Abl1, Mir19a, Tcf3,
Notch2, Atm, Cfb, Taok3, Dpp4, Itm2a, Btk, Dock11, Cd24a, Spi1, Slamf8

GO term: B cell differentiation
The process in which a precursor cell type acquires the specialized features of a B cell. A B cell is a lymphocyte of B lineage with the phenotype CD19-positive and capable of B cell mediated immunity.
Identifier: GO:0030183
Synonyms: B lymphocyte differentiation; B-cell differentiation; B-lymphocyte differentiation
Parent terms: is a lymphocyte differentiation; is a B cell activation
Child terms with annotated genes: B cell lineage commitment (6); immature B cell differentiation (24); mature B cell differentiation (42); B cell selection (5)
